Gene set: PMC3127207__F4
Species: Homo sapiens
Database: Harmonizome dataset PFOCR Pathway Figure Associations 2024
Description: GenMAPP Diagram of Cell Cycle Pathway Genes Regulated by Luteolin in E2-Treated MCF-7 Cells (Pathway Figure Optical Character Recognition, )
Study: PMC3127207
Link: https://pfocr.wikipathways.org/figures/PMC3127207__F4.html
Set type: pathway
Association: protein-pathway associations extracted from figures in published literature
Measurement: association by literature curation

Genes (27):
ABL1, CCNA1, CCNA2, CCNB1, CCNB2, CCNB3, CCND2, CCND3, CCNE1, CCNE2, CCNH, CDC25A, CDC25B, CDC25C, CDC6, CDC7, CDK2, CDK4, CDK6, GSK3B, PCNA, PLK1, RB1, RBL1, SKP2,
TFDP1, WEE1
